Organism: Homo sapiens
Source: Gene Ontology annotations
Aspect: biological process
Evidence codes: IDA direct assay; IEA electronic annotation; ISS sequence or structural similarity

Genes annotated directly (2):
- ATP2A1 (ATPase sarcoplasmic/endoplasmic reticulum Ca2+ transporting 1): involved in, ISS
- ATP2A2 (ATPase sarcoplasmic/endoplasmic reticulum Ca2+ transporting 2): involved in, IDA PMID:16402920; ISS (occurs in heart); IEA

GO term: calcium ion import into sarcoplasmic reticulum
The directed movement of calcium ions into a sarcoplasmic reticulum.
Identifier: GO:1990036
Parent terms: is a intracellular transport; is a sarcoplasmic reticulum calcium ion transport
